essential hypertension
Homo sapiens, Harmonizome dataset DISEASES Experimental Gene-Disease Association Evidence Scores

A hypertension with no known cause. It is the most common type of hypertension. (Human Disease Ontology, DOID_10825)

Set type: disease
Association: gene-disease associations by integrating evidence from experimental studies
Measurement: genetic association by data aggregation from genome-wide association and other genetic association studies

Genes (81):
RPL6, CSK, FGF5, ARHGAP42, ATP2B1, NT5C2, HFE, SH2B3, LOC340340, MTHFR, H1-6, ADM, EBF1, BAG6, FIGN, UMOD, GOSR2, CYP17A1, SLC39A8, GUCY1A1, CPLX3, CABCOCO1, MOV10, PLEKHA7, ADRB1,
ULK4, CCN3, SLC4A7, PLCE1, POC1B, ENPEP, CACNB2, CAPZA1, RPL21P44, PLCD3, ATXN2, NPR3, LDLRAD4, MAP4, LRRC7, FES, FSTL4, HECTD4, PHACTR1, TRAFD1, MECOM, STK39, ZNF652, PARP14, BRAP,
CASZ1, ZNF831, APBB1IP, TMEM212, NAA25, ITGA9, AKAP19, MYO16, RGS1, FUT4, RGMA, PRRX1, GPR83, GALNT17, JAKMIP1, SYNRG, ALDH1A2, SLC9A9, MSRA, KDM4A, ADH1B, MYO1D, PPP3CA, IQSEC3, TMC7,
PRR23E, EYA4, BMPR1B, IDI2, IGFBPL1, DNAJC21
